Gene list: PMC8387919-mmc2.xlsx-ST9 NEUROG3 Bound TF genes-Unnamed 2 NEUROG3
Species: Homo sapiens
Database: Enrichr library Rummagene transcription factors
Study: PMC8387919
Set type: gene sets mined from supplementary tables of open-access papers
Resource: https://rummagene.com/

Genes (130):
AKAP8L, ANKZF1, ARID4A, ARID4B, ATF6, BARX2, CAMTA1, CENPX, CIC, CXXC1, DACH1, DMRT1, DPF1, E2F3, E2F7, E4F1, EEA1, EHF, ELK3, ERF, ERG, ETS2, ETV5, FBXL19, FOXA1,
FOXA2, FOXN2, FOXP1, GATA4, GATAD2A, GATAD2B, GLI2, GLIS3, GTF3A, HBP1, INSM1, IRX1, IRX2, IRX3, IRX4, IRX5, ISX, JARID2, KAT6B, KAT7, KLF1, KLF13, KLF3, KLF4, LMX1A,
LMX1B, MAFF, MLXIPL, MSANTD4, MXD1, MYCL, MYCLP1, NAIF1, NEUROD1, NEUROG3, NFATC2, NFE2L1, NFE2L3, NFIC, NFKBIL1, NFYA, NKX2-2, NKX6-1, NPAS3, NR2C1, NR2E3, NRL, PAX1, PAX4, PBX1,
PHTF2, RFX1, RFX3, RFXAP, SETBP1, SIX5, SMAD2, SMAD9, SOX1, SOX11, SOX2, SOX4, SOX5, SOX9, SP1, SP2, SRCAP, ST18, TBXT, TERF1, TFCP2L1, TFDP1, TFDP3, TFEC, TIGD2,
TOX, TOX2, TOX3, TOX4, TSHZ2, USF1, XBP1, YBX1, ZBTB18, ZBTB20, ZBTB43, ZBTB5, ZBTB7C, ZBTB8B, ZEB2, ZFP64, ZKSCAN1, ZNF12, ZNF143, ZNF236, ZNF280B, ZNF287, ZNF322, ZNF414, ZNF444,
ZNF532, ZNF608, ZNF687, ZNF703, ZNF831
